Organism: Danio rerio
Source: Gene Ontology annotations
Aspect: molecular function
Evidence codes: IEA electronic annotation; ISS sequence or structural similarity

Genes annotated directly: enables, IEA (5):
b3gnt2a b3gnt2b b3gnt2l si:dkey-160o24.3 si:dkey-175m17.6

Shown not to apply (1):
- b4gat1 (beta-1,4-glucuronyltransferase 1): enables, ISS

GO term: N-acetyllactosaminide beta-1,3-N-acetylglucosaminyltransferase activity
Catalysis of the reaction: a beta-D-galactosyl-(1->4)-N-acetyl-beta-D-glucosaminyl derivative + UDP-N-acetyl-alpha-D-glucosamine = an N-acetyl-beta-D-glucosaminyl-(1->3)-beta-D-galactosyl-(1->4)-N-acetyl-beta-D-glucosaminyl derivative + H+ + UDP.
Identifier: GO:0008532
Parent terms: is a acetylglucosaminyltransferase activity
